Organism: Homo sapiens
Source: Harmonizome dataset GeneRIF Biological Term Annotations
Set type: biological term
Association: gene-biological term associations from literature-supported statements describing functions of genes
Measurement: association by literature curation

Genes (66):
- COPG2 (coat protein complex I subunit gamma 2)
- MIR370 (microRNA 370)
- BDNF (brain derived neurotrophic factor)
- TLR2 (toll like receptor 2)
- H19 (H19 imprinted maternally expressed transcript)
- STX16 (syntaxin 16)
- IGF2R (insulin like growth factor 2 receptor)
- PEG10 (paternally expressed 10)
- TLR1 (toll like receptor 1)
- IGF2 (insulin like growth factor 2)
- NLRP2 (NLR family pyrin domain containing 2)
- CEP41 (centrosomal protein 41)
- SLC67A1 (solute carrier family 67 member 1)
- GABRB2 (gamma-aminobutyric acid type A receptor subunit beta2)
- CTCF (CCCTC-binding factor)
- DNMT3L (DNA methyltransferase 3 like)
- GRB10 (growth factor receptor bound protein 10)
- DRD4 (dopamine receptor D4)
- INS (insulin)
- KCNQ1 (potassium voltage-gated channel subfamily Q member 1)
- ZFP57 (ZFP57 zinc finger protein)
- CHRNA7 (cholinergic receptor nicotinic alpha 7 subunit)
- NLRP7 (NLR family pyrin domain containing 7)
- DLK1 (delta like non-canonical Notch ligand 1)
- EPB41L3 (erythrocyte membrane protein band 4.1 like 3)
- UBE3A (ubiquitin protein ligase E3A)
- MSX1 (msh homeobox 1)
- PLAGL1 (PLAG1 like zinc finger 1)
- SMPD1 (sphingomyelin phosphodiesterase 1)
- MEST (mesoderm specific transcript)
- PIGR (polymeric immunoglobulin receptor)
- MEG3 (maternally expressed 3)
- CPT1A (carnitine palmitoyltransferase 1A)
- SLC67A1-AS (SLC67A1 antisense RNA)
- SGCE (sarcoglycan epsilon)
- GATA3 (GATA binding protein 3)
- CTNNB1 (catenin beta 1)
- WT1-AS (WT1 antisense RNA)
- STAG3 (STAG3 cohesin complex component)
- CDKN1C (cyclin dependent kinase inhibitor 1C)
- TFPI2 (tissue factor pathway inhibitor 2)
- WT1 (WT1 transcription factor)
- DLX5 (distal-less homeobox 5)
- SDHD (succinate dehydrogenase complex subunit D)
- NFKB1 (nuclear factor kappa B subunit 1)
- PEG3 (paternally expressed 3)
- RB1 (RB transcriptional corepressor 1)
- CTCFL (CCCTC-binding factor like)
- IMPACT (impact RWD domain protein)
- MS4A2 (membrane spanning 4-domains A2)
- SLC6A4 (solute carrier family 6 member 4)
- TSSC4 (tumor suppressing subtransferable candidate 4)
- L1TD1 (LINE1 type transposase domain containing 1)
- ZIM2 (zinc finger imprinted 2)
- TGFB1 (transforming growth factor beta 1)
- NSD1 (nuclear receptor binding SET domain protein 1)
- CGB5 (chorionic gonadotropin subunit beta 5)
- MECP2 (methyl-CpG binding protein 2)
- CPT1C (carnitine palmitoyltransferase 1C)
- CPA5 (carboxypeptidase A5)
- DNMT3A (DNA methyltransferase 3 alpha)
- KHDC3L (KH domain containing 3 like, subcortical maternal complex member)
- NSMCE3 (NSE3 component of SMC5/6 complex)
- GNAS (GNAS complex locus)
- MYD88 (MYD88 innate immune signal transduction adaptor)
- KCNQ1OT1 (KCNQ1 opposite strand/antisense transcript 1)

Set: imprinting
